regulation of protein kinase activity (GO:0045859)
Saccharomyces cerevisiae, YeastEnrichr library GO Biological Process 2018

Set type: genes annotated to a Gene Ontology biological process

Genes (11):
- LSP1 (lipid-binding protein LSP1)
- DBF4 (protein serine/threonine kinase activating protein DBF4)
- PIL1 (lipid-binding protein PIL1)
- RPP1B (ribosomal protein P1 RPP1B)
- CDC12 (septin CDC12)
- LRE1 (Lre1p)
- MAM1 (Mam1p)
- SLN1 (histidine kinase)
- RPP1A (ribosomal protein P1 RPP1A)
- RPP2B (ribosomal protein P2 RPP2B)
- CDC11 (septin CDC11)
